Organism: Arabidopsis thaliana
Source: Gene Ontology annotations
Aspect: biological process
Evidence codes: IBA biological aspect of ancestor; IDA direct assay; IEA electronic annotation; IGI genetic interaction; IMP mutant phenotype

Genes annotated directly (44):
- AGL104 (AGAMOUS-like 104): involved in, IMP PMID:19211705; IEA
- AGL30 (AGAMOUS-like 30): involved in, IMP PMID:19211705; IEA
- AGL65 (AGAMOUS-like 65): involved in, IMP PMID:19211705; IEA
- AGL66 (AGAMOUS-like 66): involved in, IMP PMID:19211705; IEA
- AGL67 (AGAMOUS-like 67): involved in, IEA
- AGL94 (AGAMOUS-like 94): involved in, IEA
- AT1G33610 (Leucine-rich repeat (LRR) family protein): involved in, IBA
- AT1G60420 (DC1 domain-containing protein): involved in, IMP PMID:19714218
- AT1G72290 (Kunitz family trypsin and protease inhibitor protein): involved in, IMP PMID:26160583
- AT2G21480 (Malectin/receptor-like protein kinase family protein): acts upstream of or within, IGI with AT4G39110 PMID:29242234
- AT2G25790 (Leucine-rich receptor-like protein kinase family protein): involved in, IMP PMID:23910659; IBA
- AT2G28625 (uncharacterized protein): acts upstream of or within, IGI with AT3G56580 PMID:28369480
- AT3G18360 (VQ motif-containing protein): acts upstream of or within, IGI with WRKY34, WRKY2 PMID:28635025
- AT3G23860 (GTP-binding protein-like protein): acts upstream of or within, IMP PMID:28635622
- AT4G31250 (Leucine-rich repeat protein kinase family protein): involved in, IBA
- AT4G39110 (Malectin/receptor-like protein kinase family protein): acts upstream of or within, IGI with AT2G21480 PMID:29242234
- AT5G56040 (Leucine-rich receptor-like protein kinase family protein): involved in, IMP PMID:23910659
- CALS5 (callose synthase 5): acts upstream of or within, IMP PMID:20039178
- CDPK2 (calcium-dependent protein kinase 2): acts upstream of or within, IMP PMID:23449501
- CLE45 (CLAVATA3/ESR-RELATED 45): involved in, IDA PMID:23910659
- CPK17 (calcium-dependent protein kinase 17): acts upstream of or within, IMP PMID:19392698
- CPK24 (calcium-dependent protein kinase 24): acts upstream of or within, IMP PMID:23449501
- CPK34 (calcium-dependent protein kinase 34): acts upstream of or within, IMP PMID:19392698
- EXO70C1 (exocyst subunit exo70 family protein C1): acts upstream of or within, IMP PMID:20943851; IGI with EXO70C2 PMID:28356503; IMP PMID:28356503
- EXO70C2 (exocyst subunit exo70 family protein C2): acts upstream of or within, IMP PMID:28356503 | acts upstream of or within negative effect, IMP PMID:33519861
- GSL10 (glucan synthase-like 10): acts upstream of or within, IMP PMID:20039178
- LLG2 (LORELEI-LIKE-GPI ANCHORED PROTEIN 2): involved in, IBA
- LLG3 (LORELEI-LIKE-GPI ANCHORED PROTEIN 3): acts upstream of or within, IGI with LLG2 PMID:31541739 | involved in, IBA
- MYB101 (myb domain protein 101): involved in, IMP PMID:23791732; IMP PMID:24278028; IEA
- MYB120 (myb domain protein 120): involved in, IMP PMID:23791732; IMP PMID:24278028
- MYB97 (myb domain protein 97): involved in, IMP PMID:23791732; IMP PMID:24278028; IEA
- PRK2A (Leucine-rich repeat protein kinase family protein): acts upstream of or within, IMP PMID:23024212
- PRK3 (Leucine-rich repeat protein kinase family protein): acts upstream of or within, IMP PMID:23024212
- PRK4 (Leucine-rich repeat protein kinase family protein): acts upstream of or within, IMP PMID:23024212 | involved in, IBA
- PRK5 (Leucine-rich repeat protein kinase family protein): acts upstream of or within, IMP PMID:23024212 | involved in, IBA
- RABA4D (RAB GTPase homolog A4D): acts upstream of or within, IMP PMID:19208902
- RALFL19 (ralf-like 19): acts upstream of or within, IGI with RALFL4 PMID:29242232; IGI with RALFL4 PMID:29242234
- RALFL4 (ralf-like 4): acts upstream of or within, IGI with RALFL19 PMID:29242232; IGI with RALFL19 PMID:29242234
- ROPGEF1 (rho guanyl-nucleotide exchange factor 1): acts upstream of or within, IGI with ROPGEF14, ROPGEF12, ROPGEF9 PMID:23024212
- ROPGEF12 (RHO guanyl-nucleotide exchange factor 12): acts upstream of or within, IGI with ROPGEF14, ROPGEF9, ROPGEF1 PMID:23024212
- ROPGEF14 (RHO guanyl-nucleotide exchange factor 14): acts upstream of or within, IGI with ROPGEF12, ROPGEF9, ROPGEF1 PMID:23024212
- ROPGEF9 (RHO guanyl-nucleotide exchange factor 9): acts upstream of or within, IGI with ROPGEF14, ROPGEF12, ROPGEF1 PMID:23024212
- sks13 (SKU5 similar 13): involved in, IMP PMID:34626184
- TFIIB (transcription factor IIB): acts upstream of or within, IMP PMID:23547107

GO term: regulation of pollen tube growth
Any process that modulates the frequency, rate or extent of pollen tube growth.
Identifier: GO:0080092
Parent terms: is a regulation of multicellular organismal process; is a regulation of unidimensional cell growth; is a regulation of reproductive process
Regulates: regulates pollen tube growth
